FLNC (Homo sapiens): relations recorded in MSigDB transcription factor motif sets

FLNC has its expression controlled by ATF4; ATF6; CRX; ETS1; ETS2; FOXO4; HNF4A; HSF1; HSF2; JUN; MAFG; MAZ; NFE2L1; NFE2L2; PAX2; PAX4; PAX5; REPIN1; RREB1; SPI1; SREBF1; SRF; STAT5A; STAT6; TAL1.
FLNC has its expression controlled by TCF3; TCF4.